Transcription factor: TIGD4 (tigger transposable element derived 4)
Species: Homo sapiens
Database: ChEA3 tissue library, breast
Content: genes co-expressed with the factor in samples of this tissue

Co-expressed genes (300):
UBE2HP1, AC016292.3, OR5H5P, CTD-2287O16.3, AK2P2, HSD3B1, RP11-1017G21.3, RPL26P30, RP11-689J19.1, VTI1BP4, RPSAP6, DCAF13P1, RP11-1394O16.1, RP11-612J15.3, CBX3P5, INCA1, HCG19P, AC009892.5, NUTF2P2, CTB-83J4.3, RP11-524L6.3, ARAFP1, SLC25A1P3, RP11-101E5.2, IGHVII-51-2,
MLN, RPL7L1P7, MTCL1P1, LINC00265-3P, RP11-750I4.2, CEACAMP1, RP11-529O20.2, SSU72L3, DUSP12P1, RFPL4AP5, RP11-107P7.2, OR4B2P, RP11-346J10.2, RP11-109N23.1, SLC2AXP1, RP11-104D21.1, EIF4BP1, ANKRD34B, EIF4E2P1, RP11-467P22.5, SMIM23, CTC-459F4.7, CRYGA, IL17A, AC024082.3,
POLD2P1, CER1, RP13-225O21.5, CDRT15P5, CTD-2230M5.3, AC079325.5, AC007253.1, TRBV5-8, UBL5P3, VN1R34P, RTL3, RP11-656A10.1, NOS2P2, RP11-60C6.5, AC097359.2, AC008984.5, RP11-149P14.1, ALAS1, OR4C15, RP11-109N23.6, RP11-419N10.5, CENPVL3, AL591704.9, OR4A13P, RP11-185N2.1,
RP11-448N11.1, CTB-47B8.5, KRTAP13-5P, CPXCR1, ELOCP23, SSU72L4, ARL2BPP4, AKAP14, ARHGAP9, CCNL2P1, TRBV12-2, BRD7P5, CST8, INSYN2B, TFAP2E, RP11-61D1.3, ACTN4P1, EEF1GP6, CTD-2526L21.2, UTF1, RPL7P21, RPL7P52, CTD-2331H12.5, GOLGA8UP, DEFB135,
TPMTP4, RP3-388M5.8, RP11-713P14.1, AC105052.1, FAM86GP, NAT8, RP11-983C2.1, ELK1, RP11-455J15.1, HMGN2P41, SPATA31A6, FERD3L, LCORL, OR1AA1P, GCNT1P1, RP11-82K18.2, OR2A15P, OR52E3P, PRSS44P, KRT16P1, DEFA11P, SENP3, CTB-52I2.3, RP11-7G12.2, CTC-457E21.4,
UNC93A, OR4F8P, FOXS1, CTA-313A17.2, SLAMF6P1, ZNF285BP, VN1R8P, OR10G9, NUTF2P6, RP11-241N4.2, AC083760.1, CTC-457E21.5, GUSBP8, RP11-493E3.2, XXBAC-BPGBPG34I8.1, OR2J4P, RP11-98L5.4, RBMX2P1, RP11-701B6.1, VDAC1P10, RP11-40H20.5, RPS10P21, RP11-169D4.3, MTND1P22, PHLDB3,
RP11-25J3.2, OR5AO1P, RP11-524L6.2, GOLGA8G, MRPL51P2, RP11-1259L22.2, PSMA8, OR4C16, IGHV8-51-1, SLC25A51P3, ATP5PBP2, AC007899.3, GS1-466O4.5, RPL21P8, PPP1R2C, POLHP1, BIN2P2, POLR2J2, GOLGA8F, CH17-60O17.1, ACP7, RPL7P61, RP11-229P13.27, TTC24, RP11-795H16.2,
SETP5, RP3-432I18.1, HEXIM1, KRT18P60, RP11-136I13.2, RP11-123M21.2, NPM1P28, RP11-45P15.2, RP11-451H23.2, XIRP1, RP5-890O15.3, KRT8P1, RETREG2, KLF8P1, RPL7P40, IFNA17, HNRNPA3P13, TPRKBP2, HNRNPA1P45, SPDYE12, RPS15AP34, NOP56, CTD-3116E22.6, IFNL3P1, KRT8P25,
RP11-272L13.2, MTND5P13, AC011290.5, FAM187B, RBMXP2, DEFB108C, SLC25A1P1, AC093698.1, RP11-588H23.5, NTF6G, KRT16P3, RP11-476B13.2, AC092835.2, ZNF733P, BCO1, RP11-490G8.1, RP4-597N16.1, HMGB1P48, ADAM20, HCFC2P1, RP11-479F13.1, AC005477.1, GRM5, RP11-144A16.3, SAP18P1,
RP11-134L4.2, RP11-429H5.1, RPLP0P11, GPR19, HIGD1AP4, RP11-684B2.5, RP5-849H19.2, VN1R9P, CXXC1P1, RP1-232L24.2, ISL1, IGHV3-52, TCL1B, RP11-346J10.3, RPL14P1, ZNF771, AC004953.1, RPL15P2, ATP5MGP4, RP11-277B15.1, RP11-132J14.3, MARK2P9, OR11K1P, RP3-468K18.5, CGB3,
LY6G5C, IGHV3-50, RP11-355K23B.1, SPDYE7P, RP11-345I18.4, CTD-2325K12.1, KCNG1, FOXN1, DCDC2C, PAICSP5, CTD-2313N18.8, ODAD2P1, RP11-327P2.7, RP11-90P5.1, RP11-864J10.2, RP11-101E19.7, PDE4DIPP4, CACNA1S, OR1L4, PRAMEF27, CTD-2021A8.3, KB-67B5.12, LPA, SLC25A5P6, RP11-347H15.1,
RP11-706C16.13, RPS3AP49, RPS2P52, FAM86LP, PRSS45P, RP11-74D3.2, TIMP4, KNDC1, RP11-107P7.6, LL0XNC01-39B3.1, DACH2, RP11-1152B5.1, DUX4L45, OPRL1, GOT1L1, RPS12P23, ERHP1, EIF4EP2, RP11-744K17.3, RP11-139F4.2, POP4, RPL21P126, RP11-380N8.6, RP11-560O20.1, KRT8P48
